# response to glucocorticoid (GO:0051384)

Organism: Danio rerio
Source: FishEnrichr library GO Biological Process GeneRIF Predicted zscore
Set type: genes predicted for the term from their co-expression with genes already linked to it

Genes (26):
appa, atp6v0cb, atp6v1aa, atp6v1h, cacna1ab, cnr1, dixdc1a, elavl4, foxo3b, hdac9b, kif1b, kiss1ra, ldb2a, lurap1, mef2d, ndrg4, npas4a, olfm1a, opn4.1, pcdh19, scn8aa, slc12a10.2, tcf7l2, tgfb1a, vamp2,
znf219
